Sfa2 iModulon
Pseudomonas aeruginosa PAO1, iModulonDB, dataset precise364

Regulator: Sfa2
Function: H2-T6SS/Secretion system (VI)
Category: Secretion System
Overlap with the known regulon: precision 94%, recall 54%
Method: independent component analysis of an RNA expression compendium
Expression variance explained: 0.66%

Member genes:
- hcpC (PA0263): secreted protein Hcp [Function unknown]
- hcpA (PA1512): secreted protein Hcp [Function unknown]
- PA1657: hypothetical protein [Function unknown]
- PA1658: hypothetical protein [Function unknown]
- PA1659: hypothetical protein [Function unknown]
- PA1660: hypothetical protein [Function unknown]
- PA1661: hypothetical protein [Function unknown]
- PA1662: ClpA/B-type protease [Post-translational modification, protein turnover,and chaperones]
- sfa2 (PA1663): transcriptional regulator [Transcription]
- PA1664: hypothetical protein
- PA1665: hypothetical protein [Signal transduction mechanisms]
- PA1666: hypothetical protein [Function unknown]
- PA1667: hypothetical protein [Function unknown]
- PA1668: hypothetical protein [Cell motility]
- PA1669: hypothetical protein [Function unknown]
- stp1 (PA1670): serine/threonine phosphoprotein phosphatase Stp1 [Signal transduction mechanisms]
- stk1 (PA1671): serine-threonine kinase Stk1 [Transcription]
- PA3291: hypothetical protein [Function unknown]
- PA3292: hypothetical protein [Function unknown]
- PA3293: hypothetical protein [Function unknown]
- PA3294: hypothetical protein [Function unknown]
- PA3486: hypothetical protein [Function unknown]
- pldA (PA3487): phospholipase D [Lipid transport and metabolism]
- PA3488: hypothetical protein [Function unknown]
- PA5265: hypothetical protein
- PA5266: hypothetical protein [Function unknown]
- hcpB (PA5267): secreted protein Hcp [Function unknown]
- PA5352: hypothetical protein [Function unknown]
